# GO0034504 protein localization to nucleus

Organism: Homo sapiens
Source: miEAA, miRWalk GO mature

microRNAs (72):
hsa-let-7a-5p, hsa-let-7b-5p, hsa-let-7e-5p, hsa-let-7f-5p, hsa-miR-1-3p, hsa-miR-100-5p, hsa-miR-10a-5p, hsa-miR-122-5p, hsa-miR-1226-3p, hsa-miR-1229-3p, hsa-miR-1236-3p, hsa-miR-124-3p, hsa-miR-125a-5p, hsa-miR-125b-5p, hsa-miR-126-3p, hsa-miR-128-3p, hsa-miR-130b-3p, hsa-miR-133a-3p, hsa-miR-143-3p, hsa-miR-145-5p, hsa-miR-148a-3p, hsa-miR-148b-3p, hsa-miR-149-5p, hsa-miR-152-3p, hsa-miR-155-5p,
hsa-miR-16-5p, hsa-miR-17-3p, hsa-miR-17-5p, hsa-miR-185-5p, hsa-miR-18b-5p, hsa-miR-192-5p, hsa-miR-193b-3p, hsa-miR-19b-3p, hsa-miR-21-5p, hsa-miR-215-5p, hsa-miR-217-5p, hsa-miR-218-5p, hsa-miR-22-3p, hsa-miR-223-3p, hsa-miR-23b-3p, hsa-miR-25-3p, hsa-miR-26a-5p, hsa-miR-26b-5p, hsa-miR-296-3p, hsa-miR-29b-3p, hsa-miR-29c-3p, hsa-miR-30a-5p, hsa-miR-32-5p, hsa-miR-320a-3p, hsa-miR-324-3p,
hsa-miR-324-5p, hsa-miR-326, hsa-miR-328-3p, hsa-miR-331-3p, hsa-miR-335-5p, hsa-miR-338-3p, hsa-miR-340-5p, hsa-miR-342-3p, hsa-miR-34a-5p, hsa-miR-378a-3p, hsa-miR-3929, hsa-miR-423-3p, hsa-miR-484, hsa-miR-504-5p, hsa-miR-505-5p, hsa-miR-605-5p, hsa-miR-615-3p, hsa-miR-7-5p, hsa-miR-744-5p, hsa-miR-9-5p, hsa-miR-92a-3p, hsa-miR-96-5p
